Episodic generalized hypotonia
Homo sapiens, Human Phenotype Ontology gene annotations

The occurrence of repeated episodes of generalized muscular hypotonia.

Identifier: HP:0006852
Synonyms: Episodic generalised hypotonia
Parent terms: is a Generalized hypotonia

Genes with this phenotype in their diseases (2):
- ATP1A3 (ATPase Na+/K+ transporting subunit alpha 3): cerebellar ataxia-areflexia-pes cavus-optic atrophy-sensorineural hearing loss syndrome (OMIM:601338, 3/10)
- SLC1A3 (solute carrier family 1 member 3): episodic ataxia type 6 (OMIM:612656, 1/1)
